autosomal recessive nonsyndromic deafness 124
Homo sapiens, Rat Genome Database disease ontology annotations

An autosomal recessive nonsyndromic deafness characterized by congenital progressive sensorineural hearing loss that has material basis in homozygous or compound heterozygous mutation in the PKHD1L1 gene on chromosome 8q23.

Identifier: DOID:0070676
Synonyms: autosomal recessive deafness 124; AUTOSOMAL RECESSIVE NONSYNDROMIC HEARING LOSS 124; DFNB124; PKHD1L1-RELATED DISORDER
Parent terms: is a autosomal recessive nonsyndromic deafness
Evidence codes: IAGP association of genotype and phenotype

Genes annotated directly (1):
- PKHD1L1 (PKHD1 like 1): IAGP from ClinVar; IAGP from OMIM; IAGP from ClinVar PMID:25741868
